abnormal cerebellum anterior lobe morphology
Mus musculus, Mouse Genome Informatics, Mammalian Phenotype annotations of single-gene genotypes

any structural anomaly of the region of the cerebellum that is anterior to the primary fissure

Identifier: MP:0009960
Synonyms: abnormal cerebellum rostral lobe morphology; abnormal paleocerebellum morphology
Parent terms: is a abnormal cerebellar cortex morphology
Child terms with annotated genes: abnormal cerebellum anterior vermis morphology (10)

Genes whose perturbation gives this phenotype (1):
- Unc5c (unc-5 netrin receptor C): Unc5c<rcm>/Unc5c<rcm>

Further genes annotated to more specific terms (10):
Ebf2, Npc1, Fgf17, Mid1, Gabrb3, Zic3, En1, Msx2, Foxb1, Wnt1
